dha
Homo sapiens, Harmonizome dataset GeneRIF Biological Term Annotations

Set type: biological term
Association: gene-biological term associations from literature-supported statements describing functions of genes
Measurement: association by literature curation

Genes (37):
- ACOX1 (acyl-CoA oxidase 1)
- AKT1 (AKT serine/threonine kinase 1)
- ALOX15 (arachidonate 15-lipoxygenase)
- APOE (apolipoprotein E)
- APP (amyloid beta precursor protein)
- BCL2 (BCL2 apoptosis regulator)
- CASP8 (caspase 8)
- CTSL (cathepsin L)
- EGFR (epidermal growth factor receptor)
- FADS1 (fatty acid desaturase 1)
- FFAR4 (free fatty acid receptor 4)
- KCNMA1 (potassium calcium-activated channel subfamily M alpha 1)
- LDLR (low density lipoprotein receptor)
- LTA4H (leukotriene A4 hydrolase)
- MIR106B (microRNA 106b)
- MIR15B (microRNA 15b)
- MIR16-1 (microRNA 16-1)
- MTOR (mechanistic target of rapamycin kinase)
- NFKB1 (nuclear factor kappa B subunit 1)
- NOS2 (nitric oxide synthase 2)
- OLR1 (oxidized low density lipoprotein receptor 1)
- PPARG (peroxisome proliferator activated receptor gamma)
- PTEN (phosphatase and tensin homolog)
- PTGS2 (prostaglandin-endoperoxide synthase 2)
- PTH1R (parathyroid hormone 1 receptor)
- SDC1 (syndecan 1)
- SLC2A12 (solute carrier family 2 member 12)
- SLC2A2 (solute carrier family 2 member 2)
- SNCA (synuclein alpha)
- SRC (SRC proto-oncogene, non-receptor tyrosine kinase)
- SREBF1 (sterol regulatory element binding transcription factor 1)
- SREBF2 (sterol regulatory element binding transcription factor 2)
- STAT6 (signal transducer and activator of transcription 6)
- TKFC (triokinase and FMN cyclase)
- TP53 (tumor protein p53)
- UCP2 (uncoupling protein 2)
- VEGFA (vascular endothelial growth factor A)
